Disease: cerebrotendinous xanthomatosis
Species: Caenorhabditis elegans
Database: Alliance of Genome Resources disease annotations
Description: A xanthomatosis that is characterized by a deficiency in the production of the bile acid, chenodeoxycholic acid that has material basis in homozygous or compound heterozygous mutation in the CYP27A1 gene, which encodes sterol 27-hydroxylase, on chromosome 2q35.
Identifier: DOID:4810
Synonyms: cerebral cholesterinoses; cerebral cholesterinosis; cerebrotendinous xanthomatoses; cholestanol storage disease; CTX; Van Bogaert Scherer Epstein disease
Parent terms: is a lipid metabolism disorder; is a xanthomatosis
Evidence codes: IEA electronic annotation

Associated genes (1):
- cyp-44A1 (putative cytochrome P450 CYP44): implicated via orthology, IEA based on CYP27A1 (Hsa)
